CDX2 (caudal type homeobox 2) (part 1 of 3)
Homo sapiens, TFLink, small- and large-scale evidence

Targets (11338):
SRP72 FAT4 ANKHD1-EIF4EBP3 UQCRB MAN2A2 AGMO TAPBPL ZNF573 HERC5 FMO5 LIPK RBMS1 PHKA2 HECA LYSMD1 RUSC1 DEK MED24 OSBPL8 UFC1 PBOV1 NOSIP CEP57L1 NDUFA5 MICOS13
PPL PPRC1 DENND6B DXO ATP5PO RANBP3 TMEM252 BRF2 VAMP1 ZNF17 KIF20A ST3GAL4 PAICS ATP6AP1L SUPT6H ALDH4A1 NIBAN1 RBM26 SCN3A ZFHX4 COMMD10 TRMT9B TMF1 EMC9 ADGB
TBCB RNF43 IFT80 GADD45A RUVBL2 TMCO1 LAGE3 RDM1 ADGRF4 GSTM4 CACNB1 TMEM254 MRPL2 VWC2L KDM6A XRN2 ABCB10 AQP6 SYT8 POLH ECM1 B4GALNT3 TM7SF2 RNF115 RETREG3
LEPR KCNK10 HORMAD1 SIRT3 APOBEC3B CNOT11 TIFA KIN IL6R HECTD1 SLC25A36 TMEM51 TASOR2 MPST MTPAP GOLT1A ZNF341 TRIP11 FANCD2 TMEM70 HMGXB4 NUTM1 NDUFB7 VASP BMI1
MXD3 CMTR1 RAB21 HMGB1 GON4L ZSWIM3 ERF DYRK4 DENR TOMM5 AGR3 DTD2 TFRC UBE2A RPL27 RRAGB UCHL3 HSH2D TMEM126A IL10RA TLNRD1 R3HCC1L PGPEP1 SLC39A13 DIAPH3
PLEKHG4 AGFG1 SRRT AUTS2 ROMO1 PGCKA1 PDCD2 MTG1 RALA EXO1 ERVMER34-1 ADAR NBPF1 TEAD1 TMEM221 SGSM2 E4F1 MME VSIR MBNL2 CCT4 FAM91A1 AHNAK BRWD1 BUD13
DPYSL2 CYP2E1 BNIP3L ECHDC2 ATP6V1E1 EEFSEC TRIB1 EXOSC5 SNRPD3 CACNG2 SIRT5 SMARCC2 CLNK KLF7 LRRD1 HACD3 FAM149A RO60 JUP TM2D1 C11orf71 DDX6 FGFR2 HNRNPA2B1 SH2D6
LBX2 ZNF284 HIGD2A SHMT1 SRSF10 PHAF1 MRPS25 LMO7 FER VMA21 HTR5A SNAPC2 WBP2NL TSPAN19 TIGD4 SERP2 DNAH5 PTGR2 IQCN CCDC154 SLC1A3 ALDH3A1 MAML2 TRAPPC5 ADGRG4
CBFA2T2 SH3KBP1 POLR2I NUDCD1 PCGF6 RTP4 SYCE3 KIAA1586 MRPS6 SLC25A1 TBC1D19 RCBTB2 POLA1 TBX6 UBE2G1 MBD1 SMYD5 CHSY3 SPACA9 EPM2A NOXA1 NSD3 DCTN1 CADPS KLHL32
CCDC82 HSD17B11 CPSF7 APPBP2 CDH20 PCSK6 DDX28 RNF135 CSNK1G1 ZC3H10 KL SPINK1 MRPL16 CATSPERD ZNF3 PLA2G2A CIB4 GATAD2B ADAMTSL5 ATP10D ZNF569 MYT1 MS4A10 TPM3 CEP89
LPCAT2 SRI SLX4 WWP2 SSBP1 PRMT7 NUMA1 SKIL CHST13 CXCL5 VNN1 RNF126 NADSYN1 NTF3 H4C1 SETDB2 PRELID3A LRP1 METTL6 SLC9A7 GAL3ST1 WDR76 MYCL VRTN PCNP
C2CD3 OCEL1 EIF2S1 SMAD1 GALK1 MRPS28 SEC14L5 COX4I1 LRPPRC AFMID GXYLT1 CDC20 USP6NL MAP3K1 INSC CD2AP TSACC EDC4 PCED1B CDC42EP1 NEDD9 IGF2BP1 DPH6 THSD8 ADGRL2
MEP1A CPA2 COLEC10 YAF2 PLAAT2 FAAP24 ANKRD44 PREPL GOLIM4 MCOLN1 HSD17B12 PIH1D1 ELMO2 C1orf116 RUMY1 IPO5 WNT1 YIPF5 UBE2F ARPIN LMCD1 PCNA FAM24B ZNF185 ACAP2
E2F6 CAMTA2 NSUN7 TTC32 COQ10A SUGCT PHACTR2 TRIM77 WDR83 MISP DDRGK1 VPS13A TICAM2 TPK1 ACOX2 HNRNPL GALNS ECM2 MRPS23 FAHD1 ATL1 ZNF319 BNIP3 ASTN1 ERG
CEP15 SRSF4 TRNAU1AP DNAJA3 ZNF614 LMX1B ZWINT RBPJ BEND6 GNAT1 TK2 HINT3 ATP10A CRLF3 BMP2K ERGIC1 EPHA4 TGFBR1 GABRA6 GARS1 FZD5 LRATD1 SPOCK2 KITLG TMEM238
SF3A3 MOAP1 ZC3HC1 WBP1 GDE1 EEF1AKMT3 TBC1D2 HSDL2 TMEM87B ADPRHL1 GATB ZCWPW1 FBXL6 USP45 BCAT2 DYNLT3 EDEM3 IMPDH2 COPE GIMAP8 SYVN1 PAXIP1 SPEF2 TOMM34 DDX24
CYP1A1 ABLIM1 HENMT1 CNTLN EIF1B LRATD2 RETSAT RHOT1 COA6 ERLN GLYR1 SOAT2 ANGEL2 SERPINB8 SMPD3 PRDM10 GAS7 OSBPL2 REEP3 TPX2 HDDC3 C5orf34 MNAT1 SLC5A6 TJP2
SLC2A14 BTD AXIN2 SFXN2 GAR1 NUDT7 CPE LRRK2 ZNF200 SLC4A4 DLD ADH5 TMEM208 LIN37 CUL1 ORC3 ANAPC16 POT1 ECD ENAH ACTR6 PPARGC1A TMEM79 C5orf58 SLC25A40
TRMT112 SOX6 RNFT2 RBM27 NAT16 LRRCC1 AFF4 KDF1 QTRT2 MGAT2 MCEE CNTN1 ERCC4 HMOX2 ZBTB38 MBP LAMP1 MAP4K5 CBLN3 UGT2B4 ZNF784 PRICKLE4 C1GALT1C1L MCM8 TERF2IP
CYP2C8 TCTN1 YIPF2 SSTR5 PLD2 WDR26 BARD1 NAPB WDR43 NCAPD2 ATP5F1D LMBRD2 CSNK1A1 SETMAR RBBP9 DDR1 RAPGEF2 ATXN7 DCTN4 MTUS1 PPP3CA COL6A5 GNGT1 RALGAPB ARHGDIG
ZNF563 RCAN3 LDLRAD4 PGGHG TMEM35A NFS1 UBXN6 DARS2 UAP1 CNIH1 GLOD4 PCBD2 SHLD3 INTS7 SEC31A FAM81A IL12A THOC2 SIK2 TRMT44 SULF2 RANBP10 WDR77 PA2G4 CMC1
MICAL2 DKFZp434P228 HYCC2 CAPRIN1 NQO1 CYP4V2 GNAI3 ZNF616 KCNK5 ZNF224 HAUS2 CNTNAP2 GOLGA3 N4BP2L1 HSPA14 UGGT2 ZNF333 STIL ARMC9 JRK IGF2BP2 GOLGA4 RNF4 CATSPERE PCED1A
RPS27 MEST GPRIN1 GRK4 EMILIN2 TMEM238L PDXP RIOK1 ST20 KANK3 TYSND1 TYW2 KLF11 CTC1 NAGK MSMB RRP8 IFITM3 DCTN6 MEIG1 MZT2B L3MBTL3 TMEM60 ATAD2 ALG10B
SP5 ZMYND10 PLPP6 PGAP2 PDCD2L ABT1 ZBED11 TRIM44 ARHGAP22 VPS36 DDX19B LIPG PEX14 LRRC59 C22orf39 ANO9 SAP18 ALDH18A1 CCNJL BRCA2 YJU2 NOD1 INHA DGKH PLEKHF1
SLC25A33 MGAT3 LRMDA CCSER2 ALKBH6 PRR14 CTTNBP2 ZFP36 PLAC9 APOBEC1 RANGAP1 HSD11B1L PFKM PTPRF TIMM10B GABARAPL1 RGS2 APLP2 KCNMB4 SLC36A4 ZNF343 STARD10 CENPU BECN1 HBEGF
CFAP206 TM4SF19 TBC1D22A SLC2A2 VPS35 RXFP4 PRUNE1 SLC2A9 PGBD3 MYO5B CYREN WDR59 MED13 MESD ZNF529 DIAPH1 CDKN2B GLB1L3 HNRNPA3 PRAG1 PALS2 SNX31 ZNF596 CES3 KRT19
AVPI1 KCTD18 MDH1B SACK1G PSAP RIPK3 UBE3C POLE DAPK3 OR5AP2 PAQR4 RHBDD1 EXTL3 TMC4 NOP14 PRCP CCDC192 ANK2 IL11RA PXMP4 STK26 ATRX FTL LMAN2 SCRIB
KNTC1 UGT1A6 LMNTD2 TFB2M ERMP1 SERGEF MACROD2 RAB27A C1QBP MRPL53 DPF2 MAP7D1 TBCA DPH5 FOLR3 CDC14B CADPS2 HYCC1 DCUN1D4 PTPRR CLTC FAM89B CDCA7 TMEM201 TMX4
CHML GBA1 NUDC CDC25C FZD6 RASSF4 EXOC7 GEMIN2 TAFAZZIN ANKRD37 TMPO PRSS23 NCKIPSD TSEN15 SNX11 ETFDH DUS1L PDE6D SMPD2 APAF1 GLYATL3 CDH11 ZFR DCPH1 RPAP3
PDZK1 RMND1 SLC43A1 POLD4 HMGCS1 MBD3L1 USP47 RPS2 DRC10 PCID2 DNAJC19 ZFPM2 TRIM47 SLC23A3 CBFB NCAPG GALT ZSWIM7 LACTB2 TBC1D4 PHKG2 LRRC8B LINS1 METTL21A BPHL
ERCC1 PROSER1 MAN2A1 APRT RFWD3 CEP20 SMU1 CBX1 DRC12 XAB2 SRRM3 PRPF38B CITED2 RBM3 KCNN2 DNPH1 TNS1 FCRLB THUMPD1 BRF1 RAB13 AKIP1 SDCBP ICE2 LIN52
ELL3 SNAPIN C1orf53 ETNK1 TBC1D10A RPL21 CC2D2B KDELR1 ITFG2 TXNDC17 LY75 ATP8B3 ACVR2A VARS2 GP6 RNF14 PAN3 NPPB DUSP19 DNAAF2 PTGER4 IFT52 PPP4C CCDC110 SERPINH1
POLE3 ZNF580 PCDHGA10 CEP95 PGBD1 KDM1A PRPF19 FBXO38 TLE1 C4orf33 BEND4 BCAR1 LDB1 FHIP1B PTOV1 APELA MBIP TMEM33 LTB4R2 GORASP2 OBI1 BUB1B SNX17 CHCT1 MED22
ZNF350 ADNP2 NADK2 PLA2G4A VEZF1 DORIP1 MAF DERL3 APOL5 CLPB CWC25 SLC52A2 SRSF8 KRT75 AOPEP RNF7 CATSPERG TBC1D8 SFI1 MACROH2A2 SLC47A1 ARRDC1 MLF1 CSGALNACT2 DHRS12
TLDC2 EDC3 XRN1 CHRD TMEM258 VLDLR BTNL3 KIF9 MT2A ELAC2 CDCA8 FBXO36 SEL1L2 HERPUD1 PTPRA CHRM3 SYT1 ALDH1A2 POLR1D EIF4EBP2 TTC24 OAS2 SLC17A2 GJB1 PAXBP1
FBN1 ACVRL1 MRPS34 INTS8 SPAG8 RSKR PRKAR2A DNAJB5 PRKCZ QTMAN RNF216 CDHR5 TRIM36 CENPBD1P GRIA2 PSMA1 SWAP70 AATF MKNK1 EFNA4 COPG1 SPPL2A ZFAND2B FAAP20 ZNF234
CDIN1 CCDC6 KLHL11 ECHDC1 KIF15 RRN3 CIB1 ALAS1 H2BC15 NUFIP1 KDM5B COX7C PEX5 APOA1 ATAD1 KRT23 MYCN SLC4A8 SSBP3 NAALADL2 TMEM247 UBA5 SLC15A1 NCOA3 TTC9C
PEX11G IL24 MYBL1 HIPK1 KIF1B MINDY2 NACA INTS1 NXPH2 ECPAS ST7L DCAF5 PPP6C ERLEC1 SCAMP5 CENPP TARS2 TTC16 DNAJC5 CALCOCO2 HERC3 RNF20 GUCA1C LRRC56 NARF
NOL11 LMNB1 CCNI2 GPT2 PFDN2 NIPAL3 HP1BP3 MPZL1 NDUFB4 LZIC EEF1D DNAAF1 FARP1 ACAP3 H3C1 LEKR1 PPP2R5D GMCL1 EFCAB7 ZNF431 ARL2BP RPL4 FAM217B TTL PIK3C2A
RPS6 KCMF1 LCA5 THRSP EPRS1 BTF3L4 WFDC3 CROCC SYS1-DBNDD2 FOSL2 SHPRH NCKAP5 MTMR2 ZNF30 ZNF10 CCPG1 SZRD1 CDH6 MTIF2 ARL2-SNX15 CACNA1D KLHL5 SAV1 SLC35F5 FUT2
NABP2 GABPB1 METTL3 ARFGEF1 ULK3 DHX9 FZD3 BCL10 CCDC125 BDH2 C12orf43 KISS1 DHRS1 KCNN4 OAZ3 MEGF8 PPP3CC NR1H3 ACVR1B LRIG2 HYLS1 NAA30 RIBC2 GCN1 WDR48
GLA TMEM139 ECSIT ZNF543 AGR2 SMIM9 SET NAP1L1 CFAP43 NMNAT3 VPS26B ZNF41 CDH3 COA4 ASB5 TAOK3 DUSP18 LRRFIP2 UBR7 CSNK1G2 DHX32 MIER2 FAM169A GNAT3 OSGEPL1
METTL1 DHX40 SRPRA ADGRV1 CYP27A1 SDC1 DNAAF19 ZNF266 PPP1R3G PTCD2 PTRH2 C11orf52 ZNF326 ZGPAT FAM120AOS PIK3IP1 RNF141 SNRPF CEP97 PGK1 DLC1 HINT1 CMPK2 DDC LIPT2
DTWD1 LRRC31 CAMKMT DAZAP1 AMOTL1 BRPF1 CCDC85B G2E3 CACNA1S ANKS6 FCN2 PRB2 LRRC57 SELE ELL SPTY2D1 ZNF891 CIDEC RTTN SOCS2 MAPKAPK5 ICAM5 ZFP90 R3HCC1 ADAT1
BCAN ANKS1B PGRMC2 EFR3B YY1 IL23R TMCC1 YJU2B AAGAB RHOB FIG4 ZNF146 GCC1 ARHGDIB OTUD3 SFSWAP UNC50 GARNL3 TBC1D5 CSTB KLHDC2 EHF EPN2 PAWR AMIGO3
MGAT5 SACK1E RIC3 TMEM263 FAM174C LAMC1 IFT57 WWC1 SMCO3 CPNE6 PHLDB1 FRYL TMCO4 DNPEP GEMIN4 SCARA5 ZMYND8 C11orf65 LIX1L CLOCK DYNLL1 MIA2 NGDN BCCIP ZFP91-CNTF
CFAP99 RPRD1B RPS12 SLC25A26 IGSF22 POLG ABHD10 GALNTL5 CAB39L ADIPOR2 ARMH3 PACRGL ACOT7 WIPF1 RLIG1 TTC14 TBC1D15 UBR5 PDSS1 SBDS MED16 GNA12 SAMSN1 EYS GTF2H4
USP42 JUN EFHB MAL2 CMPK1 CCDC92 PDLIM1 PEX13 PLK1 DNAJC15 DSCC1 PDHB GADD45G MATCAP2 SLC31A2 PCDH15 ARLN NXPE4 AGPS SUCO ZNF233 CASP2 EFL1 KRT13 TRAPPC6B
PLSCR3 ITPR2 FASTKD4 SFTA2 PLA2G6 DSP LURAP1L RNF11 CYB5R2 DEDD NRL SPAG17 PAAF1 PRR15 GSK3A PTPN23 TEX38 PLAA CEMIP ATG3 ZNF763 HMGB4 INTS9 PLLP BATF2
ULK1 MYO7A ADGRB2 SH3BGRL2 CCNB1 CHIC2 SP100 NME3 MRPL46 GADD45GIP1 NDUFS7 CCDC117 TEF CSGALNACT1 CNOT1 TAF15 MASP1 SHISA5 THNSL1 RNF44 ZNF782 TMPRSS15 TMEM186 ZNF282 MARCHF8
ZNF585B RPS8 BRD10 ZNF132 SNAPC3 SUGT1 ATN1 SCEL SPATA33 MLLT10 AMER1 CIAO3 TPGS2 CEBPA DHFR PTTG1IP ATP6V0E1 RPE ACTR3B SAXO6 TPH1 FCRL2 HSP90B1 ALDH1A1 ACIN1
NCS1 H3-3A PDE3A APPL1 TIRAP CALD1 SNW1 BRIX1 TIGAR CSRP1 MYO16 OMA1 ZFP36L1 COQ10B CYB561A3 NPLOC4 HERC6 AHCYL1 WDR82 TMEM256 MT-ND2 ELOC RAB27B HNRNPA0 TADA1
FUT6 TNKS PHGDH ZNF790 CDC23 RPL22 LCMT1 NUDT18 POLR2L CLN6 RSL24D1 PNMT SH3BP4 GPRC5A CNIH4 PPP1R35 ARAP2 ARID2 YTHDC1 ATP5F1A SELL MACIR SCN4A ZPLD1 HMGN1
MTRNR2L13 ALG3 TBC1D30 ESRP1 AHR PGBD5 DENND5B MRPL44 CARS1 FGGY CXCL3 SPSB2 MTF1 TCF12 IFT43 CYP51A1 PANO1 PTPN2 TRPC3 TSTD2 AZGP1 VPS4A FBXO32 TMEM135 SLC41A2
CORO7 NGEF PSMG1 TATDN3 TMEM18 FAM90A1 DYRK3 ZFHX3 CCDC77 MAP3K19 TBC1D12 PPM1G OR5AS1 SCARB2 MIDEAS PTPRE EIF4G2 ZNF75D EIF1AX PTRHD1 MAGOHB TMEM128 SP2 PCCA FAM156A
NDUFC1 RALGPS2 OR13F1 SKIC8 CCDC142 RSBN1L TRIM46 RBBP6 CP INO80B SLC25A35 SQSTM1 SPON2 KIFC2 F7 MPND RERE ANAPC15 DPM3 LARP1 SLC5A9 NCOA5 PEX6 TTC36 VCL
COL24A1 CHTOP FAM53C SLC35A1 C17orf75 IPO8 MRPL48 SAMD14 POGLUT2 GTF2I LAMB3 PRRC1 ORAI3 GGPS1 MAN2C1 DHFR2 MCAT SS18L2 BBOX1 NAGLU MAEA PHF1 TMTC3 CDH1 IL26
DET1 TSPAN15 SERBP1 FOXA1 PSMA6 TMLHE MDH2 THEMIS CASTOR1 CENPL RASSF10 ASCL5 SNRPA SCO2 SYT11 ABTB2 APH1B ADGRL1 UGT8 CCDC66 ATP6V1A BICD2 UBP1 STARD9 ANAPC10
NMT2 ZNF496 RPS23 CGRRF1 GXYLT2 RFK ZNF584 KIFC1 MSI1 KDM8 BLOC1S5 CCL15-CCL14 EP400 DNAAF5 MED6 SKIC2 CD164 SFN OGN HNRNPA1 EIF2B1 RAB32 FBXL5 NAGA MAP2K4
RAPGEF5 ELMO1 FUT8 DCP2 KIF2A KDM5C AHCY GPBP1L1 CS ARMC1 GC DIP2C-AS1 RBM7 BCL2L1 NR3C1 ST8SIA3 TMPRSS9 ITPKB NCOA1 AIG1 RBM22 ACSS2 SIPA1L3 MT1F PDE7B
METTL2B TKFC TPD52L2 SETD7 RETREG2 FBXW9 RAD51B PRR5 ZNF438 DUSP12 CHCHD7 IL17RD COPS4 SYN3 PRKG1 MRGBP ARHGAP12 HSPA1L PCYT1A WDR87 MMP24OS LPAR6 ASPM CYP2J2 PINLYP
ZMYM5 BRINP3 PRPF40A DHX37 KIR3DL1 ICA1L RPL26 CNPY4 FRMD4B LRRC37A3 VAC14 FARP2 LRRC19 BNIP5 PLEKHA8 PDGFRB CPNE1 LIAT1 RASSF8 PAAT EBPL DDIT4 TFEB RAB37 YME1L1
DNAI1 TEAD4 MRPS31 GALNT5 FBXW11 EHMT1 N4BP1 CCK COL25A1 CIRBP DARS1 PPP5D1P CFHR1 CRBN RUFY2 TESK1 ASF1A BAAT RPL6 ZNF629 TIGD2 PDS5A FOXRED2 RWDD1 MFNG
SCAI KANSL3 DCAF11 CDC42BPB MUC6 TRAV29DV5 NUP58 HEXB YAE1 GASK1B CLN5 ZBTB12 PCSK7 ZNF148 MARCHF6 SUPV3L1 PPM1N VWA2 DBI STRN WFDC8 AQP7 CHI3L2 DPH7 OR52K1
CLDN12 KNG1 TMEM171 TXK CRACD LMAN2L BBX SKP2 HIPK3 CAPN5 MUL1 PTPN1 AASS PNKD ARHGAP4 ANTXRL AFF1 EXT1 WBP1L OR4C12 CEP70 RAB14 HEMK2 BANF1 HAPLN1
WWTR1 PNKP UGGT1 EVA1A SRRM5 ANKHD1 EIF3D CCDC152 KATNA1 H2AZ2 TIGD7 COL28A1 ATP1B1 SDHC GDPD5 ZDHHC17 RPL36A CFAP91 MBTPS1 CNNM2 COMMD4 ZNF740 SCRN3 ESPN KIF26A
UBN1 SPART HECTD3 UBE2T THAP2 SFXN4 ATP6AP1 SGSM3 PLA2G15 TSR3 NFIA NXT2 UBAC1 ZNF66 RPS27A ZNF324B GLRX5 C6orf141 ZNF394 RANGRF HOXA7 STAT5B GALK2 CDIP1 DCAF12
KLLN GPR19 ZNF92 FAM174A C11orf68 TRDMT1 PGBD2 RAD21L1 WASHC4 NEURL1 ADCK1 ZNF180 PGM1 LPAR5 ARHGAP17 NMT1 CCNG2 DACT1 CYP4F11 HPGD ADAM12 RPP40 FBXO7 PGGT1B SUDS3
MTREX SDCCAG8 GBE1 GUCD1 CPNE2 NFXL1 FBXO42 LRRC69 TMEM116 PTCH1 CCNB1IP1 RPLP1 RNF214 SNX5 DONSON NALCN RCN2 SLC9A3 H1-3 FGF19 MTHFD1L SH2D5 RAB35 SPATA7 TIMD4
FHDC1 FBXO48 H1-2 IPO13 FPGS ELOVL5 AKAP6 TIMM21 SCLT1 CHD1L HPS6 PIM3 BBLN ZGRF1 VIL1 TMEM143 EIPR1 MB PPIB NEMP1 N4BP2L2 PARPBP SUOX IRF7 SMC2
NUB1 PPP1R2 PGAP6 RBFOX2 CEP192 VTI1B SUPT16H PURA DPYSL3 ATP5ME MEGF9 ELMOD3 BBOF1 REL RIOX2 EHBP1 EPB41L2 SLC6A6 AK9 PIK3R2 PDGFA DNAJC25 UFL1 SLC37A1 PDLIM2
GORAB AGO3 KLHDC4 CYB5D1 DCLRE1C ZSCAN30 SRPK3 EXOC6B SLC25A13 MAP4 TMEM138 EDRF1 MTDH AIFM2 RAPGEF1 NXPH1 LRTOMT IRF3 OMD HOXA5 TMT1A HACL2 THYN1 FLII SLC38A4
U2AF2 MSH3 PHC3 EPB41L5 TMTC4 GABRB3 MARCHF5 B2M KBTBD4 PLK3 FZD7 XKR6 H2BC17 MCFD2 PSMD10 ANKRD18B PKP4 PLS3 PFDN4 ZSWIM1 LRRC9 OR56A4 TESC EMD ZMIZ1
POLR1A NRXN1 TAF3 FBXO15 RAB24 RTCB ARF5 GLRA2 ABCD4 MUC15 CD99 VGF TAF1D TZMP1 PPP1CC ACBD4 POLR1E RNF125 PDE8A ZNF620 BAX TRMT1 MEF2D RNF139 ATG5
RPA1 TRAV13-2 TMT1B MORF4L1 ZNF672 EPN3 ABCC2 RCOR1 RTF2 PSMG2 PSEN2 RNF187 UBAP2L NDUFAF3 SCG5 MTUS2 CCDC167 FKBP14 KBTBD12 SARS2 RAB18 WDR5B SFRP5 ZNF585A SGK3
CFTR FOXN2 ATP6V1C1 TSHR PHLDB2 CHMP4C DNAJC18 ORC6 MCL1 SLC35D1 SAMD9L TBC1D2B DAB2IP SLC12A2 CITED1 RBP4 CXCL14 PTPN4 TTC12 MOB3A BAIAP2L2 TGFBRAP1 HOXA11 EDN1 ALPK1
ZNF501 LONP2 TOX GAN PERCC1 SOX12 NELFA PCSK4 ANKS3 ERICH6 SKAP2 DHRS9 SLC15A4 TTC21A CSRNP3 FBXL13 VRK3 PDCD6 DYNC1I1 GRPEL1 UQCC6 ZNF106 MYCBP2 SMTN ITGB7
ATG4C AQP10 KHNYN BCL11A ANO6 STUM NDUFA13 PNRC2 KIF11 PON3 ZNF174 ORMDL2 KNSTRN HAVCR1 RBM4 SRGAP1 SLC25A39 GSTZ1 EMX1 ZNF226 RNF114 INCA1 KLHL23 OPN3 ZFYVE21
BTNL8 LENG1 BMP8B CIMAP3 ZNF700 STK11IP TOX4 MIEF1 DSC3 GRPR EPDR1 RFXAP PDIA3 UQCRC2 TMPRSS6 BAG6 UBE2O RABL2A SON DCHS2 SLC25A16 UBXN2B RGS7BP RNF5 NCSTN
TRAF3IP2 SCAP SH3D19 AAMP TMEM255B RTKN2 SHANK2 PRPF38A TUSC2 PPM1B IQSEC3 NBR1 TMX1 ZFP30 ARRB1 DIO1 CSAD NUSAP1 GPN2 ISL1 MRPL9 FIRRM PROM1 SLC22A15 PRKCQ
OXSM ATP5PF GNPTG ELP1 FGD6 DDOST CTNNBL1 MKX ST3GAL5 NEGR1 OSBPL6 SEMA4F ING3 HADH ULBP3 MOGS PSCA MDM2 PIGK RUNDC3B PYROXD2 CASP7 NT5DC3 ZBTB3 SELENOP
PRADC1 CBR4 PPP2R1B ARL5B PGBD4 PIGC PHLDA1 RTRAF HPF1 HSPA8 ATG9A ZCCHC7 CERK ALS2 ZSWIM9 C4orf46 YTHDF2 DTX4 VOPP1 UBE2Q1 TIMM44 TSPAN10 TMX3 CNST BRD2
CHI3L1 KIAA1328 ZNF292 KANSL2 CNTD1 MAK16 CCDC47 DYNC2I2 LOC645967 COX6A2 ACTR8 THAP7 PPP2R5E TBCEL SPATS2 NAB1 CDH5 ARHGAP42 NXN INTS13 CFL2 CEP104 EGR2 ZMYND11 TRIM33
REXO2 ATF6 DNAJC24 PTP4A2 IFT70B DPY19L4 NELFCD CAMK2D COG5 GDPD3 PHB2 MAPKAPK3 COPS8 TMEM141 FARSA KMO MUC13 MRPL57 ATXN1 BMERB1 G3BP1 DMTF1 HARS2 DPPA2 MTRNR2L8
PITPNC1 TYRO3 CARMIL1 ICA1 BOP1 SLC17A4 C8orf76 KAT8 FAM174B HIRA KDM3B ATMIN PFN4 DGKD PRRT2 GVQW3 OXCT1 EHD4 PIK3AP1 ZCCHC10 FAM13A EXOSC8 PYURF MAP2K7 ADGRF3
THUMPD3 POLR3E VKORC1 NSDHL LRRC14B PRKCSH RBM28 SOD2 POP5 CCDC87 TMEM260 SERPINB6 ACO2 RPL19 PRB3 ME1 TACC2 TMEM184C MCM10 DENND1B RABL6 ZFAND1 SMPD1 MATR3 SLC7A7
VILL POC1B CYLD CLCN3 RTL10 CD68 EPS8L3 PRPH KHSRP SMG9 GPR158 HEG1 NDC1 BPTF NARS2 MRNIP PPIL3 SCAMP3 AMACR ASCC1 BRD4 MKS1 ERAP2 ERO1B EIF1AD
ERC2 IQANK1 RABGGTB GALNT8 KIZ SUPT7L ASH2L ZBTB35 COA7 COA8 TUBB4B ATF4 GFPT1 PGM2 AMOTL2 CFAP298-TCP10L WDCP DNAH6 TICRR SI KPNA3 B3GALT6 NFASC RHOBTB2 EMC4
PMVK DBNL WNK4 AGL PATZ1 TLCD2 CCDC43 SLC35E4 GALNT7 ARFGEF3 SMPD4 SEPTIN10 SFXN5 COL3A1 KIAA0319 MYO5C FMR1 DOP1A MST1 BPGM ZNF789 SPECC1L BICDL2 CXorf58 ZNF607
CADM1 HIBCH HOXA10 OSGIN2 SH2D4A IGSF3 MEF2B CCDC32 ARL5A WDR36 DICER1 SLC20A1 PASK CSNK2A2 LIMA1 MSRB1 BORCS5 PDCD10 PSAT1 LRP12 SF3B2 ZNF79 NXPE3 HS1BP3 MKLN1
TYMS PSMD7 ABCB8 PLPPR1 C1orf21 PM20D2 HIRIP3 MRPS2 DRG1 ATP5MF AGBL4 ERH ANKIB1 INAVA CYB5R5 PHPT1 FBXO2 MGA RBM23 CANT1 ODAD4 RARS1 CHD1 CBL NCOA7
CD84 FKBP3 CRYBG3 MROH2A EYA4 PROSER3 C6orf120 BKGD ZBP1 SENP7 KAT5 TARS1 OR9Q2 NOP10 SEC24A SIRAL1 C12orf42 SMIM29 EBAG9 MRPS10 ZNF518A TMEM176B AJUBA CIPC IGF1R
OSTN TNFRSF1A ZBTB48 OPCML SELENOI ITGB5 ERRFI1 DENND1A FBXO28 RASAL2 ATE1 CDC25A CYB5B CHDH NDST3 KRTAP19-3 RFTN1 RPS28 PRRG2 FBXL17 CHSY1 ACTR2 GPATCH4 STAT4 TMEM101
GATA6 TPD52 MOV10 ADGRB3 EXD3 SIRAL2 BEST1 EOGT JUNB FNBP1 STAT6 TUBGCP6 CDHR2 MLPH LIMK2 POLDIP2 YBEY YDJC NT5DC1 CARINH MT1A APBB3 TMEM145 STAM2 EFCAB11
ZNF415 SEPTIN11 CC2D2A FAHD2A BLTP2 RAC3 VWA8 GSTA4 ZNF141 VPS13B PPP2R2B FTH1 CYTIP ZNF500 GGT6 PRRT1 SLC11A2 CERS6 KTI12 SHFL MED4 CCDC175 SCFD2 ATP2C1 CSRNP2
VIRMA ADAMTSL1 PHGR1 HINT2 STIM1 LAMC2 SIN3A CCDC7 SPIRE1 STX4 MYL12A PIDD1 LRRC41 CEBPB APMAP TOP6BL CEP152 PRPSAP1 PRR14L INPPL1 LDHB AAK1 YWHAH PCK1 BACH1
EIF4A3 ATP5MK TSEN2 HNMT LRRC36 GLI1 HMG20A OTUD4 PCDHA10 CFAP210 UBE2G2 PSD PALS1 CUL5 TBC1D31 DBF4 PTGR3 KBTBD3 PTAFR ZRANB3 SNAI3 RAB5A MAF1 TMEM53 NEURL3
EPHA6 ZNF473 VANGL1 KCTD11 SMC3 SLC2A7 SPCS2 MRFAP1 DHDDS GTF2A2 DPCD LMF1 VMP1 VWA5A TET1 TBXT PBX1 MARK3 SERPINI2 TNS3 AP1AR RPIA KMT5C SRPRB PPP6R1
HSD17B2 GZF1 TAF1A MAN1B1 TMEM125 SCN1B PPP1R42 ANGPTL2 RAB30 JCAD XYLT1 ACOT9 PHLPP2 SNAPC5 CBX8 TIMM29 DLGAP4 SETD4 TTPA EIF2AK2 MAZ PABIR1 TMEM63C RFX2 TBC1D22B
DNASE1 IDI1 ERCC6L2 ZNF608 HSPB6 RIN2 SRGAP3 TDRD5 APOOL MARCHF10 MMADHC NPW OVOL1 PGAP4 MT1G CUEDC1 LYPLAL1 NEDD1 TANGO2 MAP3K2 EPC2 TNKS2 SCAND1 TPI1 TP53I3
SLC38A9 RAPGEF3 UGCG DGUOK ANKRD54 REPS1 CCDC106 LYRM7 PPP1R17 IFT20 ZNF34 ZBBX GTPBP6 IQCC ODAD2 FAF1 SOWAHD CHMP6 NUDT8 CTNNA2 EFHC2 TP53BP1 KDM1B TMEM160 TEDC1
ITPRIP SRD5A3 PIK3R3 MPP1 CSDE1 DHX57 ISOC1 ADGRF2P ST13 FAM237B MED1 ATAT1 YIF1B EXOC1 DNAJC4 BBS1 PFKP SPDL1 CPNE4 HUS1 UBOX5 SNTG1 PLEKHA6 DEPDC4 IL20RA
MRTO4 ZNF662 LOC112694756 RHOD NDC80 LAPTM4B BBS7 TRUB2 AP4S1 ENO1 CLSTN3 RANBP17 OR13J1 SDE2 VAPA FADS1 CNBP PDZD8 TOP3A TEX44 LPXN CHMP7 ZNF793 LYPD5 RNF144A
GPD1L PSMD13 RNF166 DIP2A CACUL1 DCAF15 NIPAL2 TBK1 BRMS1 MRPS33 RCC2 XPO4 NOD2 DPP3 PET117 CRTAP TNFRSF21 NPAS2 PCBP2 MAP3K10 PDP1 ARHGEF9 KLHL18 SRF POLL
PATL2 TAS2R14 NCEH1 AFP RAP1GDS1 FIBP ZNF510 COL27A1 PLEKHA3 ACSL6 HCFC1R1 FTSJ3 TMPRSS4 ANO4 ZZEF1 ST3GAL2 MTHFD2L C1orf185 VSIG10 RNASE8 SRSF1 COMMD3-BMI1 CLYBL ANP32B CD72
BCAT1 LAS1L ANKFY1 CARF GUCA2B RRM1 PHF11 TRAV41 NEXN WTIP MTNAP1 RPS6KA1 PPP1R1C AIMP2 USP14 SAXO1 TSLIG2 CTIF ZBTB22 CYB5R1 RTL8A C3orf38 TEAD3 IRGQ BAK1
TLR3 UBR3 MRRF SYDE2 NDUFB2 ADAM10 SYNPR GRHL3 HECW1 SPTAN1 ZNF37A GPAM ADGRA3 SORBS1 RIN1 COQ4 NR2F6 SPIDR SPCS1 NUDT6 BANP ANHX C18orf21 ZBTB39 F5
TSC22D1 GTF2E2 BLM MUTYH CAP1 SUSD1 FCRL4 CEBPG MAP7D3 ZNF497 ITGB2 HTRA2 TNPO3 RUFY1 TANC1 RPL10A HOMEZ C9orf72 SNRNP27 CDK11A NOL3 PTPRK CDH8 MTHFD2 MUC12
AARS2 CREB1 MGAT4C CLDN2 SMC1B PLCB4 BIRC6 MALT1 LSM1 GIPR RAB1B ECH1 CUX1 HTR1A DNAH12 STX1A MYL6B EP300 ZDHHC2 AP5Z1 BLOC1S2 AKAP1 SASS6 ASB8 ARG2
FBXO8 NAPEPLD DSN1 PRH1 RPL14 DNAAF10 RPL27A SH3RF1 RPH3AL SLC52A3 SMAD5 NDRG2 ZNF773 LTF NAV2 KLHDC3 SELENOV BARHL1 ENTPD5 ATP6V0D1 LRRFIP1 DLG5 OXA1L RARG CBX5
ETV4 TMEM9B KDSR EML6 MTFP1 TRAPPC2B OTX2 ZEB2 IKZF3 ERCC8 IL1B VAT1 UTRN KLRG1 ANXA1 CASP9 SNRNP200 DKK1 EFCAB6 CTCF DCAF7 VDAC3 MPP4 TICAM1 TNFSF12
PIGA KPNA1 RUNDC1 NUTF2 CTDP1 ATL3 CTSB FAM187A C18orf32 ZBTB20 ARSJ ZNF213 ACOT8 PPP2R3C NKRF RBAK-RBAKDN H1-4 FZD4 NGFR SEL1L ELF3 RERG PMEPA1 MED29 SNRPD2
MIB2 FAM162A CA5B CPS1 EIF5A NAT2 ZNF880 PLCXD2 NTAN1 MAP3K21 TRMT13 TMEM183A RRP1 SLC25A27 PER1 STMN3 PEX5L DTNB STAP2 CD55 SHKBP1 PMPCA RPP38 TMEM91 ACP1
CUTA SRP14 ZNF324 PGM2L1 BACH2 PARP9 ROBO3 YIPF1 DDX3X PRPF4 RB1 TSSK6 QRICH1 NUCLEOLIN NUP50 SH3TC2 JAK2 MIMS1 DNAH11 ZNHIT1 DNAJC25-GNG10 RYK EI24 JDP2 KBTBD2
TIMCC GNS KIAA1143 PLPP1 SNX21 UTP3 PTPRO KDELR2 SMR3A GPD1 PML FBXO4 B3GNT8 CHRNA7 ZNF624 PAF1 TK1 RNF10 CNTROB PLA2G12A OR9Q1 RPL13 PPA1 MRPL3 SIX1
LIN54 WDR81 DYRK2 SEC16A RFC3 TOMM20 PNPLA2 YJEFN3 NISCH DCTN3 PRMT9 PLAGL1 STARD3 PLAC8 DUSP16 SLC10A7 LPIN1 HSP90AB1 PACRG RRP1B RNF151 UROS SDF2 UBQLN2 MARS2
MSMO1 PSMD9 CDC20B CEP170B MORF4L2 STK31 NUDCD3 SRCAP BIVM PCBP4 KCTD15 UCP2 HSP90AA1 PAX6 ICAM3 ABHD5 NOBOX PDE4B CHAD KRT39 DEFB112 SRA1 RHCG ATP6V1B2 PSMC6
DMXL1 OR13A1 SMARCAL1 FOLH1 CLIP4 ZKSCAN4 ANAPC5 HADHA SLC35E1 PPP4R3B PRPF18 CERS4 GDA ENO4 ALPP PCGF1 UTP18 BYSL MYSM1 UQCRH IFT27 KDM2B FNIP1 ZNF579 RDX
ANKLE2 ARHGAP10 PRKAG1 SH3RF2 MED18 SENP5 TAX1BP1 TMEM106B KLRK1 ZBTB44 ERI2 CFAP52 IMMP2L KRAS PPARG SLC16A13 ADK NT5C2 KCNG1 MOB4 YOD1 ST6GALNAC2 ATP5PB CHAF1A RAB3IP
SLC38A11 CHURC1-FNTB FHOD1 REG4 USP53 IK ACBD5 RPL5 TOMM70 CDKL5 NDUFS4 SLC25A4 TRAF4 CLEC1B PLIN1 NEK9 ARB2A TMEM117 ZNFX1 VMA12 EIF4E2 CNN3 KCTD16 RPL9 TRMT10C
MOGAT1 SMCHD1 TTC29 CEMP1 ADH1C NEK10 ALKBH2 SPHK1 FOXO1 SAMM50 CCDC148 CAAP1 ANKRD26 EPOR KCNK1 PSPC1 ARIH1 OXR1 MYRIP POLD3 EAPP PLAAT5 ANGPT1 MC1R TRAF2
BTBD3 SYP PREX1 SRBD1 SMIM1 TOM1 UBL7 RAMAC NOP2 PPIL2 ELMOD2 BCLAF1 ANKRD31 TMEM105 RBP2 TBL1XR1 STOX2 SEMA3C EGFL7 COX7A2L MED31 PSMD6 MECOM ARF4 SOCS7
RAB28 TLR5 RUFY3 ZNF737 WDR3 BEST4 MED9 SYCE2 CTDNEP1 ZBTB42 NUCB1 ERLIN1 BMP10 ZNF695 GPHRA RXYLT1 TECTB ZCCHC2 BUD23 TRIP12 EEF1AKMT1 PCF11 KIAA0513 SIRT2 CASZ1
GPALPP1 UBE2S B3GNT7 ARPC5 PTPRG TIMM22 SMAD6 FMO4 UBE2C SLC25A46 STK36 DGKE SEPTIN8 MRPS24 PAG1 TBC1D14 ERCC3 SAPCD2 ELOVL6 CLPX USE1 ACSL5 CD1A DPAGT1 SMAD3
KCTD6 NAIF1 TLR1 MAVS STAT2 PRIM1 DNAJC10 ISG15 ZNF768 ZACN CELF1 ADAM19 PSMC4 ZNF493 TCFL5 ZNG1A ATP6V1G3 ARL6IP6 METTL2A CCNK ZSWIM8 ARTN IFITM10 TMSB4X POLB
TNFRSF10B CDYL MZT1 PBRM1 ARAF RNASE6 XXYLT1 ACAT2 CACNG6 MRPS18B CXCL6 PCDHA9 STX17 MSL2 CDKL2 RMDN1 GNAS SMARCA4 SMIM13 MPI SMG5 TRIAP1 GDF5 HAUS8 CRACR2B
LEPROTL1 NECTIN2 ATF2 FBLL1 ZMAT5 PGM3 PODXL KLK15 LY6G6E ZNF540 ATP2B4 NFIL3 COMMD6 ARHGAP40 ZWILCH PIP4P1 WDR33 LRIG1 FKBP11 TMEM14B PPIL6 DFFA CACNA2D3 ING5 CABIN1
TEFM CTH ZNF517 ZNF564 TAF13 TMEM38B AK2 FAM114A2 MRGPRF TOP2B RASL10A CTSE ZNF169 DAPP1 PANK3 CGREF1 MUC2 RAB11B RBAK GREB1 CDC25B PDE1A PROC KGD4 GAL3ST2
CTNS PNO1 PDSS2 EP400P1 NFYC RGS9 GULP1 SETX IL40 ADGRG1 SLCO6A1 GLYAT GCNT2 ISLR2 SGCE CDKN3 SYK WSB1 PHF3 TGS1 BRSK2 PTH2R GPRASP3 CDH26 RNF6
NT5DC4 FANCM MTMR10 MFSD6 MTRNR2L1 CCDC83 TEPSIN TLE6 FTCDNL1 H2AC14 B9D2 NCBP2 AIMP1 MZT2A HMGB3 RASIP1 LCE1E MYL12B CD80 CDC5L UBAP1L IFT122 ZNF771 ALG8 WAC
DUSP3 TIMM13 ADPRS ATF1 DIXDC1 EFHD2 ANKRD36B TMEM182 LAD1 GDPGP1 IDH2 TOR1A DEFB1 SPRY2 ZFYVE16 TEX10 TRAF3 PEX19 GLS2 MMS22L OS9 SEMA3B FASTK KIF5B TSPYL2
PRMT1 NDUFS2 UXT CLTB RALY PELI1 SLC7A9 UBE2W TMEM216 RALBP1 TBC1D32 ARMC2 ANKRD2 RPP30 RAMP1 BZW1 TSG101 NUDT2 GUSB ACADVL NHEJ1 MAPKAP1 OTUB2 TMEM42 ZNF736
ETV1 NWD1 ZNF24 ADCY6 DRG2 CARD6 MSRB3 OCC1 MORN5 TJP1 RRAS ARF6 HMGA1 DLX4 LRRC45 SHISAL2A AP3M2 PAK1IP1 TMTC2 MPP7 CHTF18 CCNT1 HNRNPUL1 ZFYVE1 RICTOR
XPO1 TBR1 RBIS TIMM17B MRPL11 BRI3 CENPS-CORT STX6 USO1 B4GALNT1 FKBP10 FIGNL1 ZNF623 ARPC1B GDAP1 DMKN FOXO6 RBPMS CPEB2 KCNH8 TTC21B RUMY2 SYCP2 RIPOR1 USPL1
IL20 ADH1A JMJD8 TMA7 ALDH6A1 PLSCR1 STUB1 EMC6 MTX2 SPSB3 LNX1 SPAG16 ITGA5 CDK9 FIP1L1 KLHL36 UGT1A4 DDX46 TMEM181 IL15RA UTP15 HELZ ADH4 SHCBP1 MGST1
CLPTM1L LSP1 SLC38A2 COL14A1 TEX261 CELSR3 MED20 POLM DPM2 EML5 ANKRA2 IGLV2-8 DYM WDR19 CPED1 DPYD NUDT3 FAM177A1 CEP126 TPP2 TNK2 SCUBE2 ATP5F1C PFN2 KMT2C
USP22 SLC35F2 KIF27 SLF1 SLC67A1 DOK1 SCNN1G PLAUR NCAPH2 RRBP1 ERAP1 CLCA2 GPANK1 TAFA2 CEP44 B3GALNT2 LAMTOR1 HPS5 ANXA10 EFTUD2 FLRT3 MRS2 CEP76 ADGRG7 MED10
ROBO2 RPSA DDIAS COXFA4 YES1 JADE1 NEK4 BCL3 ADARB1 ESRP2 PRPF3 MTX3 LRP3 FUS MCF2L ZZZ3 VPS29 RTN4 EXTL2 ZNF26 PSMA2 PRDX1 INPP5B DNTTIP1 MDP1
CCNE2 PRSS8 ITGB1BP1 PIGBOS1 GUCY2C PLCG2 RAB39B APOE C1QTNF6 NOX1 PLEKHG3 ALDH7A1 TMEM35B AMT ARL3 STIP1 BCL2L15 ZDHHC4 DHRS7 GRIP1 HACL1 TRAJ6 SIAH2 ZNF248 IFNAR1
SLC5A1 POPDC1 MTMR14 HRCT1 ACTN1 CDK2AP2 ATP5MJ HNRNPF SGO1 TLCD4-RWDD3 RNF223 NTPCR MYOM3 RIC8A SLK EXD2 HAS3 IPPK GALM FAM168B BRK1 NCAPG2 SDHAF4 DAB2 WDR93
GNG11 ANGPTL3 ZNF426 FICD IL17RE SLCO2B1 TYW3 FBXO5 ORMDL3 IPO4 CAMK2B HGSNAT TRPM6 RAET1G MSLN ABCB9 TOP1MT GSK3B TLR7 MISFA DLGAP2 NUDT21 NLN SCN8A MED14
TSEN34 DDX42 ATP10B LZTFL1 TRMT2A ARPC2 PMPCB CDADC1 ECE2 FNTB ZBTB7C LIMCH1 COX5A PSMB4 CCDC174 CKLF-CMTM1 MPPE1 FAM50A RPL34 INSL4 FABP2 UGT2B11 ZKSCAN5 KYNU COG7
ABCC10 INTS4 SERPINI1 LATS2 RAB11A CMTM8 EPB41L4A TXNL4A ZCCHC17 ARL4D UTP11 FCHO2 PCYOX1L WARS2 ADPRM BLMH ATG13 CLN3 OR5I1 APBA3 TMBIM4 INSR CCDC25 PSMG3 VPS33A
BCL9 LZTS2 PSMD5 COX7B2 MS4A4A COL9A3 TMEM8B UBE4B OST4 LMTK1 SYTL2 H2BC12 ROPN1L MGRN1 FAM135A PSMB9 RTN4IP1 DMAP1 GPN3 IGHV3-30-5 ZNF668 EFNA5 ARL6 HEYL MTMR12
CSTF1 MMRN1 LAPTM4A GRK5 LRRC4C PTH1R ZNF615 MYH2 LZTR1 CHP1 POLQ MICALL1 ANKMY2 KRT7 CHD6 RPS27L RPAIN ATP9B RSRP1 CCRL2 CTDSP1 YPEL1 TTI1 GCA DDX21
BDP1 TTC39A ERP29 TRNT1 PLCB2 ROBO1 INHBE SLC7A11 STK25 PIAS3 NFATC2IP OXLD1 HPN MRPL10 HARS1 EVL CFH ZNF205 ZFHX2 TRIP13 SFRP4 GSR METTL25B CCDC127 KIF1C
WRAP53 MON1B CDC45 FBXO33 CLUH TRIM69 USP15 ENAM SYNJ1 IL7R CUL2 ZNF583 LRRC10B DAXX FOXA3 SCAF1 CLSTN2 SRP19 SLC30A10 MAP7 UGT2B17 NXT1 POLDIP3 FAM168A CYB5A
KRTDAP U2SURP PLEKHM1 SCNM1 ZNF354A ZNF587 GOLM2 PLPP4 NAA16 GGACT FAM222B CTDSPL ABCB6 PRRT1B REV1 BIRC3 FYCO1 SLCO1B7 OAF XPO5 SEC14L1 CZIB FAM221B IL32 UHMK1
DOLK KRABD5 LIN7C ZNF684 ZNF318 DHRS11 HTN1 CACFD1 ARL8B C3orf80 ADAM22 ATXN1L C14orf93 RNASEH2B SLC44A4 ACKR2 ARMC5 MYZAP NR2C2 HOXC10 EHHADH BOD1 HECTD4 PRSS42P ROCK2
TMCO6 CDR1 TRAP1 ATG4D ARPP19 SNRPE H2AC7 MAGOH NR1D1 ALPI ACOT2 C8orf44 GAS2L3 ABCG2 LZTS3 ACTR3 JAML ANTXR2 LOXL2 TSPAN4 WLS MAFA LCT RPS3 PRR12
SLC7A8 ABHD17B METRNL HPDL SGMS2 PKHD1 RAPGEFL1 ETAA1 GGA1 HNRNPD POLE2 ITLN2 MRPL55 TMEM243 CHPF CCDC9B SLC35G1 SLC1A4 BBIP1 LRCH3 SPIN3 NHERF1 KMT2B ZHX1 PYGO2
NUBP2 SLC16A14 MAGEE2 CCDC91 F3 ZNF263 PDZD9 ERI3 PLPBP SH3BGRL3 HOXA9 GCNT3 CDC37L1 CHTF8 CMC2 DRAP1 CADM2 PPIG RPL3L FSTL4 DAO TOMM40 TRAF1 SHD ARL6IP4
SOS1 SNRNP25 FAM161B PDIK1L TM9SF2 NAA11 ST6GAL1 ZNF414 RBM6 AASDHPPT FITM2 FAT1 NAPRT TRBV7-9 POF1B PHTF2 ILF2 GRAMD1B ZNF2 ASPHD1 BANK1 DCBLD2 PIK3R4 EFNB2 ATG12
